Organism: Mus musculus
Source: Gene Ontology annotations
Aspect: biological process
Evidence codes: IEA electronic annotation; IGI genetic interaction; IMP mutant phenotype; ISO sequence orthology

Genes annotated directly (10):
- Ass1 (argininosuccinate synthetase 1): involved in, IEA
- Stra6 (stimulated by retinoic acid gene 6): involved in, ISO
- Disp1 (dispatched RND transporter family member 1): involved in, IEA; ISO
- Tcf21 (transcription factor 21): involved in, IGI with Msc PMID:12493912
- Fgfrl1 (fibroblast growth factor receptor-like 1): acts upstream of or within, IMP (results in development of diaphragm) PMID:17986259
- Myt1 (myelin transcription factor 1): acts upstream of or within, IMP PMID:17928203
- Mnx1 (motor neuron and pancreas homeobox 1): acts upstream of or within, IMP PMID:10482234
- Msc (musculin): involved in, IGI with Tcf21 PMID:12493912
- Fkrp (fukutin related protein): acts upstream of or within, IMP PMID:27711214
- Wt1 (WT1 transcription factor): involved in, IMP PMID:8395349

Further genes annotated to more specific terms (1):
- Gata4 (GATA binding protein 4)

GO term: diaphragm development
The progression of the diaphragm over time from its initial formation to the mature structure. The diaphragm is a skeletal muscle that is responsible for contraction and expansion of the lungs.
Identifier: GO:0060539
Parent terms: is a skeletal muscle organ development; part of respiratory system development
Child terms with annotated genes: diaphragm morphogenesis (1)
